Organism: Homo sapiens
Source: Enrichr library DepMap CRISPR GeneDependency CellLines 2023
Set type: genes whose CRISPR knockout reduces the fitness of a cancer cell line
Resource: https://depmap.org/

Genes (448):
EEF1A1, EPS8L3, MOGS, EVI5, MAEA, KRT8, CAMLG, HSD17B10, WDR73, ALG10B, VPS52, CDCA3, GABARAP, CYB561D1, WDPCP, PARN, RRN3, TGFBR3, GRN, CNN3, TRMT10C, OTUD5, HNRNPH3, DNAJA1, HENMT1,
ZCCHC14, C2orf78, CAB39, MSL1, LCE2C, IRAK4, TNPO1, SYPL2, AP3M1, DSTN, BRD2, GRAP, LCE1F, NUP35, HFM1, ZNF285, M1AP, WARS2, LST1, PRADC1, HJV, AMBRA1, ALX3, SHLD1, TKT,
ASNS, RWDD3, RPL21, HCFC1R1, INTS4, TMT1A, GET4, SIGLEC11, PHF12, GCN1, PTCD1, TTC7A, GOSR1, DERL2, AIFM1, OLFML3, SETDB1, KDM8, IDH3A, RPSA, TRPC4AP, GSTM3, RNF168, GET1, FCGR1A,
FARS2, MCMBP, RPRD1B, GLMN, FANCI, NFU1, HEXIM1, BRAT1, NCOA4, ARMC10, POLR1G, RCC1L, CEND1, RTTN, GKN2, MBTPS2, BRI3, DUXA, HIGD2A, TPRKB, RND1, MRPS26, EDF1, UFL1, CENPP,
PTDSS1, IMMT, ACACA, ANKRD11, UBE2V1, DNAJB6, TAF13, RPL6, CDC25B, RALBP1, PIGY, DNLZ, DIPK1A, ELAVL1, VTI1B, SANBR, LRRC37B, CTC1, WDR26, CCDC38, NCKAP5L, BCL2L12, PPA2, SREBF2, TRIM45,
SYCP1, SETD2, SYNCRIP, MRPL44, RBM10, LARP4, CCDC137, PCNP, UBA6, ERCC6L, ABHD17A, INTS14, YWHAZ, PSME3, SORT1, PITRM1, KCNK12, MRPL14, MRPS18C, SLC22A25, TSSK3, RPS10, RFWD3, CYB5B, MRPL11,
RPL13A, ABHD15, SINHCAF, G3BP1, TXNRD1, TEKT4, RAB5C, KRTAP19-6, POLR2M, STARD7, PARL, TWF1, COG2, MRE11, EPOP, UGP2, ADAT3, BARHL2, BTAF1, CEP97, TIPARP, RRP36, C1QBP, TUBD1, MAP1LC3B2,
CNOT9, ELOF1, COX6B1, TGFBRAP1, VPS16, SLC35C1, ARHGEF7, KATNB1, ALG8, HNRNPF, KRTCAP2, EIF3L, LEMD2, SLC25A5, AAAS, MRPL3, ORC2, NR2C2AP, GSTM5, ARMC5, NFE2L3, BIRC6, ARPP19, ADAM11, LRRC8B,
PDZK1IP1, HSF1, UQCRQ, PFDN4, SPDYA, UFM1, TIPRL, BRIP1, SPTSSA, HSD17B12, NSMCE1, F3, DPM1, MRPL15, AMY2A, AGL, VDAC2, ZNF511, STN1, MRPS27, USE1, MATR3, MRPL16, LYPD6B, UBR5,
LSM14A, ZNF236, CRYGD, AMIGO1, QRSL1, MRPL9, RNF123, ATP6V0E1, BRD7, GBP5, RPL15, LYRM2, SPAG5, ATXN7L2, SLFNL1, SLC13A2, TOX4, CACYBP, LIN9, SLC4A7, IMPDH2, MRPL19, LAMTOR4, WDR70, CBLL1,
TP53BP1, RARS2, YWHAG, HIKESHI, TFAP4, EDDM3B, FANCD2, NDUFB1, C5orf15, RNF212B, UNC50, SNRPD3, LARS2, SMS, RAB6A, ASCC3, FCHO2, HAP1, SLC44A3, NSMCE4A, MRPS2, UNC119, ELAPOR1, CLK2, CKS2,
PTPN1, MSH2, BARD1, HEATR9, FOSL1, RPS2, RPL23A, ST3GAL1, ERBB2, CCDC51, FNDC7, NPM1, SOCS5, SPPL3, RPP25L, XYLT2, MRPS25, SCNM1, CAND1, ATP6V0A1, SLC35B2, ABCA4, HAAO, BIRC2, ALDOC,
TWNK, FBXO41, PDK2, XAGE3, MRPS31, PIK3CA, MTF2, SPNS1, NACA2, SOCS3, ATP5MC2, AARS2, LARP7, RGP1, HSD3B1, MLX, RTN4IP1, TRAF2, TLCD1, BCAR3, TLCD4, SLC4A5, MRPL28, COPS7A, CKAP2L,
CDK6, FANCM, SUMO2, PIGS, ICE2, WDR36, RPL35A, HNRNPA1, ZRANB2, ZCCHC7, GCLM, PIGU, DOLPP1, INS, FUT1, KIF22, ENO1, PNISR, BNIP3, ATXN10, SREK1, NFATC2IP, KRTAP21-1, MRPS35, TMEM230,
KLHL11, MIX23, NSMCE2, DERL1, SPRR1B, PNKP, RASGRP2, UBE2H, ELMOD3, FLOT2, EPHX4, MED24, UBA5, PIGL, LRRC8C, UFC1, CS, PKN2, RNF40, TYRO3, UBL4B, METTL1, CCDC12, LTF, EFR3A,
PDCL3, OVGP1, RPL36A, FBXO11, PIGC, H3-4, RPE65, COG6, NOSIP, MTRF1L, BAZ2B, COA7, IGLON5, CACNB3, AP2A1, BOLA3, YAP1, EGFR, MPHOSPH8, CWC25, ARHGAP29, MRPL12, FAM25A, TAFAZZIN, KNTC1,
TECR, SLC25A38, COQ2, VPS54, ERBB3, CPM, ZWILCH, PPP2R5E, EXTL2, TENT4B, COG5, TMEM41B, ESCO2, IL31RA, ARPC2, LMBR1L, HNRNPA1L2, TMED5, UCHL5, MRPL50, COIL, MARK2, MED19, SHLD2, CIRSR,
NISCH, KHDC4, CPAMD8, COA5, PALMD, DDX43, COG7, LSM12, SMG1, DDA1, NPEPPS, C1orf146, PTBP1, PTMS, RHOC, LGALS9, H3C7, NPHS2, RPL7L1, NCKAP1, AP3S1, KRTAP19-7, TAF1D

Gene list: PCI-4B
